Transcription factor: AR (androgen receptor)
Species: Homo sapiens
Database: ChEA3 tissue library, upper GI
Content: genes co-expressed with the factor in samples of this tissue

Co-expressed genes (300):
RP11-618I10.1, RAB6C, TMEM270, RP11-467I20.3, PRKAR2B, RP11-10F11.4, AMDHD1, TM4SF18, SHLD3, ATP8A2P3, MTERF2, ZNF620, LRRC75B, ZNF423, TSG101, AC104306.1, CYP27A1, MTF1, RP11-12K11.1, RP11-651K21.1, PHB1P20, AC098592.7, RP11-692C23.1, KB-1562D12.2, MED28P8,
OR56A5, YWHAQP7, NUDCD2, RBM22P4, NCAPGP2, DNAJC19P7, CETN2, FAAP20, GRAMD4P7, RPL37P6, EEF1A1P22, POLRMT, ST6GALNAC5, RPSAP39, ZC3H3, RTL6, AC005042.2, AFG1L, ATXN2, ITGAE, RP11-113C12.2, NDUFB10, GNAL, AFAP1L1, AMACR,
RNF25, MTCO1P22, RP4-800G7.1, MDS2, GPR137B, POLR2F, ELP5, CYB5A, WHR1, RP11-475C16.1, H2AJ, PEX11B, MCEE, LONP2, LRRC23, RP11-36C20.1, MTND2P12, VSX1, RP5-1106E3.1, TRAPPC6A, LUC7L2, H4C12, TIMM21, KLK2, LY9,
SNRNP25, BATF, EIF5AL1, BANP, AP2S1, IRAG2, RAB3GAP2, TRPM1, KIRREL3, EMC3, RGMB, MNAT1, RALYL, PM20D2, RPS7P10, MRPS33, EIF4E3, BCKDHB, URGCP, COPS4, CLDN10, ALKAL1, RP11-401E9.3, LIPT1, BCOR,
CACNA1G, ZNF875, PCP4L1, MRFAP1L1, MGST1, RP11-685B14.1, EFCC1, ARNT, EIF6, RP11-213G2.3, KCTD7, KCNK1, NANOG, NOD2, EIF2S2P4, GRM7, MTFR1, DUX4L50, ANKRD22, RASA4B, ARHGAP9, RP11-889L3.1, CIMIP2B, SNX1, TBCEL,
PAX1, DHX32, COA1, ATP5F1D, RPL5P17, SMAGP, FBXO36, UPB1, MTND4LP1, NIPSNAP3A, AL161905.1, SYDE1, ANKRD35, CFAP107, RFX4, CD302, RP11-43P5.1, CCDC60, AACS, PITHD1, NANOGNBP2, NDUFS8, RPL23AP58, MIF4GD, SAMD12,
SRPX2, TOX, ATRNL1, RP11-120J4.1, BNIP3P28, PDCD10, RP11-402K9.1, ATP5F1EP2, PLPPR1, NMU, SEC61G, EAPP, HYAL3, RPL10AP6, DBI, AKR1B15, TPP2, DCPH1, UBE2A, RAD21L1, EPC2, RP3-334F4.2, CLPP, REPIN1, RO60,
DPP3, FAM86DP, CTD-2006C1.10, DHRS4L1, CD300E, PIN4, TP53RK, RBMS1, FAM3D, AMT, OSTM1, PDPK1, ATG12, RIMKLB, VCF2, SYNE4, CAVIN2, PLAC8, STAG3L4, RPS27P29, PDK3, CCDC174, C1QTNF9B, HSPB1P2, SGCG,
HAUS1, LIN28A, ACAA1, BMP2K, VIPR2, OR7E14P, HPS3, BOD1, ARMCX4, DPY19L1, RP11-192H23.4, S100A11, RPL26P19, ART5, STMND1, NSF, SLPI, NMUR1, LURAP1L, AL928654.7, YLPM1, NPC2, DNAJC19, EP400P1, ARMC8,
AC090602.2, SLCO4C1, IQCE, PRPF31, SEM1, GPR173, PNKDP1, PCDHGA5, ZNF383, CAGE1, BCCIP, SIRPB1, ZNF160, ERP27, SNTG1, PIERCE2, HNRNPR, ANKRD34A, PRKAB1, RPL37, GTF3C6, NBPF1, RDM1, ACSL6, RPP25L,
TSPAN6, NUMB, FRMPD4, COQ5, GAR1, SFXN2, APOL4, MDH1, AMY1B, AC004019.10, MMGT1, SPOPL, SNRPC, PTGR1, TCP11, H4C1, ADSS2, MESD, XPA, CEBPZOS, CTC-479C5.12, GTF2H2C, BCORL1, ABITRAM, CREB1,
NPNT, ARHGAP40, GUCY1B2, MYCBP, TRAPPC13, SPART, DNAJB14, UBE3D, SUGP2, MEAK7, CFAP144, UPK3B, DYRK3, CRYM, STX2, PIGF, ALDH3A2, ACSM3, FTSJ3, AP2A2, RP11-112N23.1, RWDD3, GLI3, MIR9-1HG, HSPA12B
